Organism: Pseudomonas aeruginosa PAO1
Source: Gene Ontology annotations
Aspect: molecular function
Evidence codes: EXP inferred from experiment; IBA biological aspect of ancestor; IEA electronic annotation

Genes annotated directly (3):
- PA0130 (3-oxopropanoate dehydrogenase): enables, IEA; IBA
- PA0747 (aldehyde dehydrogenase): enables, IEA; IBA
- mmsA: enables, EXP PMID:1339433; EXP PMID:4314598; IEA; IBA

GO term: methylmalonate-semialdehyde dehydrogenase (acylating, NAD+) activity
Catalysis of the reaction: 2-methyl-3-oxopropanoate + CoA + NAD+ = propanoyl-CoA + hydrogencarbonate + NADH + H+. Can also use malonate (3-oxopropanoate) as a substrate. The reaction occurs in two steps with the decarboxylation process preceding CoA-binding. Bicarbonate rather than CO2 is released as a final product.
Identifier: GO:0004491
Parent terms: is a oxidoreductase activity, acting on the aldehyde or oxo group of donors, NAD or NADP as acceptor
